GO term: positive regulation of nuclear receptor-mediated glucocorticoid signaling pathway
Species: Mus musculus
Database: Gene Ontology annotations
Description: Any process that activates or increases the frequency, rate or extent of nuclear receptor-mediated glucocorticoid signaling pathway.
Identifier: GO:2000324
Synonyms: positive regulation of glucocorticoid receptor signaling pathway; positive regulation of glucocorticoid receptor signalling pathway
Parent terms: is a positive regulation of intracellular steroid hormone receptor signaling pathway; is a regulation of nuclear receptor-mediated glucocorticoid signaling pathway
Regulates: positively regulates nuclear receptor-mediated glucocorticoid signaling pathway
Aspect: biological process
Evidence codes: IEA electronic annotation; ISO sequence orthology

Genes annotated directly (3):
- Bdnf (brain derived neurotrophic factor): acts upstream of or within, ISO
- Ppp5c (protein phosphatase 5, catalytic subunit): involved in, ISO; IEA
- Ntrk2 (neurotrophic tyrosine kinase, receptor, type 2): acts upstream of or within, ISO

Genes annotated directly: involved in, ISO (4):
Lmo3 Ncoa2 Nr3c1 Psmc3ip
